microRNA set: chrX 53556223 53557274
Species: Homo sapiens
Database: miEAA, miRBase Cluster precursor

microRNAs (2):
- hsa-let-7f-2
- hsa-mir-98
